Transcription factor: Dmel\CG3065 (uncharacterized protein)
Species: Drosophila melanogaster
Database: TFLink, small- and large-scale evidence

Targets (15):
Alg3, CG14434, CG8132, CG9399, chn, CIA30, Cyp6u1, eIF2Bbeta, jp, l(2)not2, px, px-RC, RpL34b, Ufsp1, Ugalt
